Organism: Mus musculus
Source: miEAA, GO Annotations indirect mature

microRNAs (1):
- mmu-miR-136-5p

microRNA set: phytanoyl-CoA dioxygenase activity (GO:0048244)
